Ewing Sarcoma/Peripheral Primitive Neuroectodermal Tumor
Homo sapiens, DisGeNET, all sources

UMLS: C3536893
Class: Neoplastic Process

Score 0.1 to 0.3 (2):
- EWSR1 (EWS RNA binding protein 1)
- CD99 (CD99 molecule (Xg blood group))

Score below 0.1, mostly text-mined (93):
ERG FLI1 FLII IGF1 NR0B1 CAV1 CDKN2A ENO2 FGF2 IGF1R CIC SMUG1 PARP1 ALK ASAH1 CCND1 BCL2 BMI1 BRCA2 CASP3 CD34 CDK4 CEACAM5 CHGA CTNNB1
DHX9 FOLH1 GFAP GRP HPR IGFBP3 IL6 KCNN2 FOXO4 ABCC1 MTAP MYC MYCN PAX3 ABCB1 PIK3CA PIK3CB PIK3CD PIK3CG RPE65 S100A1 S100B SMARCB1 SPARC SST
TGFBR2 TP53 UVRAG VIP VIPR1 VIPR2 WRN H4C9 H4C1 H4C4 H4C6 H4C12 H4C11 H4C3 H4C8 H4C2 H4C5 H4C13 H4C14 TP63 STAG2 CKAP4 KLRK1 LDOC1 B3GAT1
CD274 KRT20 FEV BCOR PDGFC KCMF1 NPL ECRG4 SLFN11 H4C16 LIPI DLEU7 NUTM1 LIAT1 H4C15 KLRC4-KLRK1 COMMD3-BMI1 H3P10
